Organism: Mus musculus
Source: CellMarker 2.0
Tissue: Lung
Condition: normal

Marker genes (3):
- Epcam (epithelial cell adhesion molecule): single-cell sequencing (PMID 28886383)
- Scgb1a1 (secretoglobin, family 1A, member 1): single-cell sequencing (PMID 28886383)
- Sftpc (surfactant associated protein C): single-cell sequencing (PMID 28886383)

Cell type: Lee et al.Cell.A, Lung
Cell Ontology: CL:0008019
Papers: Anatomically and Functionally Distinct Lung Mesenchymal Populations Marked by Lgr5 and Lgr6. Cell 2017 (PMID 28886383)
